# ischemic stroke

Organism: Rattus norvegicus
Source: Rat Genome Database disease ontology annotations
Evidence codes: IDA direct assay; IEP expression pattern; ISO sequence orthology

A stroke that is characterized by a blood clot in a blood vessel blocking blood flow to the brain.

Genes annotated directly (20):
- Aldh7a1 (aldehyde dehydrogenase 7 family, member A1): ISO from ClinVar PMID:25741868
- Cbs (cystathionine beta synthase): ISO from ClinVar PMID:25741868
- Col4a1 (collagen type IV alpha 1 chain): ISO from ClinVar PMID:25741868
- Crlf2 (cytokine receptor-like factor 2): IEP PMID:30676545
- Cul4b (cullin 4B): ISO from ClinVar PMID:17236139
- Dnah11 (dynein, axonemal, heavy chain 11): ISO from ClinVar PMID:25741868
- F2 (coagulation factor II, thrombin): ISO from ClinVar PMID:14629473
- F5 (coagulation factor V): ISO from ClinVar PMID:11950065
- Fbn1 (fibrillin 1): ISO from ClinVar PMID:10533071
- Gnb2 (G protein subunit beta 2): ISO from ClinVar PMID:25741868
- Grin1 (glutamate ionotropic receptor NMDA type subunit 1): treatment, IDA PMID:23251573
- Grin3a (glutamate ionotropic receptor NMDA type subunit 3A): treatment, IEP PMID:23251573
- Il7r (interleukin 7 receptor): IEP PMID:30676545
- Kif11 (kinesin family member 11): ISO from ClinVar PMID:22284827
- Ldlr (low density lipoprotein receptor): ISO from ClinVar PMID:10407508
- mt-Nd4 (NADH dehydrogenase 4, mitochondrial): ISO from ClinVar PMID:14581685
- Notch3 (notch receptor 3): ISO from ClinVar PMID:22639698
- Ppp2ca (protein phosphatase 2 catalytic subunit alpha): treatment, IEP PMID:23251573
- Tardbp (TAR DNA binding protein): ISO from ClinVar PMID:18309045
- Tslp (thymic stromal lymphopoietin): IEP PMID:30676545

Genes annotated directly: ISO from ClinVar (4):
mt-Co2, mt-Cytb, Prkch, Unc13a

Identifier: DOID:0051062
Parent terms: is a stroke
